Organism: Homo sapiens
Source: ChEA3 tissue library, heart
Content: genes co-expressed with the factor in samples of this tissue

Co-expressed genes (300):
RP3-370M22.8 LGALS9B ANTXRLP1 AC025263.3 AC007272.3 RP11-686G8.1 RFPL1 RP11-98L12.2 NCOR1P1 NBPF5P OR2A42 SFTA3 IGHE OR4N2 UBE2Q2P11 RP3-401D24.1 SFTA2 RP11-342A23.1 RP11-741G21.1 TSGA13 SCGB1A1 AC018735.1 SLC25A24P1 XXBAC-BPG32J3.20 RP11-690I21.3
RP11-131M6.1 RP11-506B6.7 RPL23AP74 PTMAP4 RBM8B PARP4P3 LDC1P KRT6B RP11-613H2.1 AGAP13P PTP4A1P6 LY6D TRGV2 ZP3RP RP11-211N8.3 RP11-464D20.2 DPPA2P4 RP3-369A17.2 ACKR5 RSU1P2 CFAP47 RP3-511B24.5 RP11-551L14.8 TRIM26BP BMS1P12
ACSM5P1 LYPD8 KRT89P PPP1R2P10 TSSK2 ZNF705A CYP2G1P ALDH3B2 DRC11L NR2E3 CSAG2 RP11-404P21.9 CLEC20A UBE2L4 PAX9 HMGN2P38 RP4-803A2.2 EEF1DP2 CPHL1P RP11-74M13.5 RP11-119H12.5 RP11-6L6.2 AC010731.4 OFD1P6Y OR6U2P
KRT8P47 RP11-73B2.6 RP11-402G3.5 CFAP99 RP11-58C22.1 AC000095.12 NUS1P2 HMGB3P20 SPDYE18 AC144568.4 TP53TG3 RPS10P14 RP11-77K12.5 BMS1P21 FAM238B PFN1P3 RP11-100G15.10 ENO4 IL36RN RNASE3 RP11-403P17.5 SIGLEC22P FAM3D TRGV1 RP11-346J10.2
F11 RBBP4P2 CLDN34 RP11-23J9.6 TMEM238L RNF186 TMED11P RP11-204M4.2 RP11-340E6.1 AC243587.1 HMGN2P5 ALDH3A1 SNX18P26 PPP1R42 CTC-295J13.3 AMY1B MT1DP CTD-2285G11.1 PKD1L3 LRRC37A11P AP005242.1 ZNF705EP CTC-459F4.6 ERLEC1P1 RP11-403I13.4
RP11-495P10.10 OR2A1 PFN1P4 AC130709.1 KRT6C RP5-1173I20.1 RP11-353N4.5 INHCAP AC090958.5 GS1-600G8.4 RP11-1221G12.2 IGKJ2 NLRP11 RPL13P6 DPYS RP11-6B6.3 FAM187B2P RP11-84A14.6 CATSPERZ AP002884.2 RP11-680E19.1 GPR79P FAM238A ENPP7P4 DEFB109D
NBPF4 RP11-885B4.2 PTPRVP RP5-937E21.8 IGKJ1 LINC00431 RP3-465N24.5 TMED6 ST3GAL1P1 MUC5B RP11-407P15.1 HMGN2P36 GLUD1P2 DEFB109B TEX21P TAT GOLGA8M CTD-2649C14.1 AC016582.2 FDPSP7 RP11-506K19.1 PRSS51 IMPA1P1 FAM91A3P RP4-614O4.11
RP11-382B18.5 FAM25A TMEM61 DMBT1 RP11-145E5.5 BP-2171C21.2 RP11-69H7.2 OR8T1P NUPR2 RP11-369J21.13 SAA4 XXBAC-BPG181B23.6 OR52V1P RP11-475I24.9 MRPL35P3 SMURF2P1 ST13P15 UGT1A6 SLC6A21P HCG22 MGAM2 OR5BK1P CH17-478G19.2 HNRNPCP3 MUC22
CXorf49 CXorf49B LRCOL1 PPP1R2P1 NBEAP1 CPO AC005752.10 ACOT6 XX-FW81066F1.2 CCDC179 RPS21P4 PGBD4P3 RP11-343C2.9 ULK4P2 KRT13 ACMSD ZBTB32 RP11-17M15.2 KRTAP5-2 AC009120.3 ZNF839P1 ULK4P1 CEACAM20 RPL23AP64 HNRNPCP2
RPL23AP34 PRYP3 CYP4F2 CH17-385C13.2 GHRL NUP210P3 AGAP10P RP11-1036E20.7 TMEM191B TPBGL OR52H2P RP1 TSSK1B RP11-213G2.1 PA2G4P4 ANTXRL C3orf85 KRT6A RP11-262H14.11 CTD-2547E10.6 RP11-50E11.2 RP11-123K3.4 PFN1P6 PDZK1P1 RP3-391O22.3
RP11-132M7.2 AC213203.1 ZBTB45P1 HMGN2P27 AQP2 OR7E126P RP11-15B24.3 GJA9 LA16C-60H5.7 TPTE2 TEX12 UGT2B10 AC005779.2 HCG27 VPS11 CTD-2207L17.1 SMIM2 SAA2-SAA4 BAGE2 OR6M3P TRDC FAM86FP ERICH6 SCEL CCDC196
MS4A15 C4BPA RP11-643G16.4 ULK4P3 MIPEPP3 RP11-553K23.2 WEE2 RP11-274B21.13 FXYD2 KRT5 KRT4 FAM90A26 CDR1 HSFY2 AKR1C8 TP53TG3D RP13-210D15.4 GPAA1P1 GS1-259H13.13 RNASE2 RP11-119J18.1 GCSHP3 ACSM4 ZCCHC18 MKRN3

Transcription factor: NKX2-1 (NK2 homeobox 1)
